HAS2-AS1 (HAS2 antisense RNA 1)
Homo sapiens, LncTarD

Positively regulated targets (3):
- RUNX2 (RUNX family transcription factor 2): Ovarian cancer, ceRNA(miR-466), cell proliferation(+);cell invasion(+);tumorigenesis(+); PMID 31082772
- HAS2 (hyaluronan synthase 2): Oral squamous cell carcinoma, epithelial to mesenchymal transition(+);cell invasion(+); PMID 28485478
- PRPS1 (phosphoribosyl pyrophosphate synthetase 1): Glioblastoma, ceRNA(miR-608), cell proliferation(+);cell invasion(+); PMID 31385362
